Organism: Homo sapiens
Source: miEAA, NPInter precursor

microRNAs (1):
hsa-mir-203a

microRNA set: hsa circ 0008717
